Phenotype: chemical compound excretion: increased (glutamic acid)
Species: Saccharomyces cerevisiae S288C
Database: Saccharomyces Genome Database phenotype annotations
Parent terms: is a chemical compound excretion: increased

Genes whose perturbation gives this phenotype (1):
- AQR1 (Aqr1p): overexpression, classical genetics PMID:15590823
